Organism: Canis lupus familiaris
Source: Gene Ontology annotations
Aspect: molecular function
Evidence codes: IEA electronic annotation

Genes annotated directly (2):
- CALB1 (calbindin 1): enables, IEA
- CALB2 (calbindin 2): enables, IEA

GO term: calcium ion binding involved in regulation of presynaptic cytosolic calcium ion concentration
The directed change of presynaptic cytosolic free calcium ion concentration in the cytosol via the reversible binding of calcium ions to calcium-binding proteins in the cytosol thereby modulating the spatial and temporal dynamics of changes in presynaptic cytosolic calcium concentrations.
Identifier: GO:0099534
Synonyms: calcium ion binding involved in regulation of presynaptic cytosolic calcium levels; presynaptic calcium ion buffering; regulation of presynaptic cytosolic calcium ion concentration by calcium ion buffering
Parent terms: is a calcium ion binding
